# nucleotide-excision repair, preincision complex assembly

Organism: Caenorhabditis elegans
Source: Gene Ontology annotations
Aspect: biological process
Evidence codes: IBA biological aspect of ancestor

The aggregation, arrangement and bonding together of proteins on DNA to form the multiprotein complex involved in damage recognition, DNA helix unwinding, and endonucleolytic cleavage at the site of DNA damage. This assembly occurs before the phosphodiester backbone of the damaged strand is cleaved 3' and 5' of the site of DNA damage.

Genes annotated directly (1):
- gtf-2H5 (General transcription and DNA repair factor IIH subunit TFB5): involved in, IBA

Identifier: GO:0006294
Synonyms: nucleotide-excision repair, preincision complex formation
Parent terms: is a protein-DNA complex assembly; part of nucleotide-excision repair
